Organism: Homo sapiens
Source: HGNC gene groups

Members (7):
TSSK1A, TSSK2, TSSK5P, TSSK3, TSSK1B, TSSK4, TSSK6

Gene group: Testis specific serine kinase family (TSSK)
The testis specific serine kinase family are members of the calcium/calmodulin-dependent kinase (CAMK) clade of serine/threonine kinases. References: PMID:23258646, PMID:32337545.
Identifier: HGNC group 3450
Parent terms: subgroup of CAMK kinase families
